Organism: Mus musculus
Source: Gene Ontology annotations
Aspect: molecular function
Evidence codes: IBA biological aspect of ancestor; IEA electronic annotation; ISO sequence orthology; ISS sequence or structural similarity; TAS traceable author statement

Genes annotated directly (2):
- Acox2: enables, IEA
- Acox3: enables, TAS PMID:10806321; ISS; IBA; ISO; 1 more

GO term: pristanoyl-CoA oxidase activity
Catalysis of the reaction: (2S)-pristanoyl-CoA + O2 = (2E)-pristenoyl-CoA + H2O2.
Identifier: GO:0016402
Parent terms: is a acyl-CoA oxidase activity
